Organism: Homo sapiens
Source: Harmonizome dataset DISEASES Text-mining Gene-Disease Association Evidence Scores 2025
Set type: disease
Association: gene-disease associations from automated text-mining of biomedical literature
Measurement: association by text-mining

Genes (151):
MEFV, CRP, MYOM2, IL1B, TNF, IL6, MVK, IL2, CD8A, IFNG, CD4, PSTPIP1, CTLA4, IL1A, NOD2, NLRP3, IL10, CD274, LPIN2, TNFRSF1A, CASP1, CSF2, IFNA1, IL18, IL17A,
CXCL8, ALB, ERV3-1, ERVFRD-1, CD80, IL36RN, SAA1, ERVW-1, TLR4, IL4, CTAG1B, CD86, IFNA2, CD28, IL1RN, PLG, SAA2, IFNA17, MAGEA3, TLR2, CD19, ERBB2, TNFRSF9, IFNA16, IFNA7,
IFNA10, NLRP12, IDO1, IL15, IFNA14, IFNA6, IFNA21, IFNA8, IFNA5, IFNA13, IFNA4, GPT, MYD88, KRT7, PMEL, NLRC4, FN1, PDCD1, FAM111B, PDCD1LG2, TLR9, TGFB1, TNFRSF4, CD40, TRNT1,
AZU1, FOXP3, IL36R, TLR5, CARD14, ADA2, EGFR, TNFSF11, IDO2, KRT20, CSF3, PKN2, MUC1, SAA2-SAA4, PRF1, TLR7, CD68, INS, TLR3, PKN1, BBOX1, ICAM1, CCL2, LAG3, HAVCR2,
IL13, SAMHD1, CEACAM5, IL7, PIP, RNASEH2B, CD276, PIK3C2A, LACC1, RNASEH2C, PSMB8, SLC29A3, STING1, NFKB1, ACE, SAA4, CD83, GUSB, CD34, STAT3, CD247, CWC15, TIGIT, VEGFC, RNASEH2A,
JAK1, IFNB1, KNG1, IL5, IL22, PTGS2, FASLG, PSMB4, DDX53, C3, SLA, CAMP, CXCL10, CCL4, PDPN, PSMA3, MSLN, ELANE, CXCL9, PECAM1, TNFAIP3, NLRP1, PLCG2, FCGR3A, SSX2,
HP

Gene set: Erysipelas
